Gene set: severe combined immunodeficiency
Species: Homo sapiens
Database: Harmonizome dataset HPO Gene-Disease Associations
Description: A combined T cell and B cell immunodeficiency that is caused by a defect in several genes encoding for B and T lymphocytes resulting in individuals with non-functional immune systems. (Human Disease Ontology, DOID_627)
Link: http://compbio.charite.de/hpoweb/showterm?id=HP:0004430
Set type: phenotype
Association: gene-phenotype associations by mapping disease genes to disease phenotypes
Measurement: association by data aggregation

Genes (11):
- RMRP (RNA component of mitochondrial RNA processing endoribonuclease)
- RAG1 (recombination activating 1)
- DCLRE1C (DNA cross-link repair 1C)
- IL7R (interleukin 7 receptor)
- ADA (adenosine deaminase)
- CHD7 (chromodomain helicase DNA binding protein 7)
- AK2 (adenylate kinase 2)
- IL2RG (interleukin 2 receptor subunit gamma)
- ZAP70 (zeta chain of T cell receptor associated protein kinase 70)
- LIG4 (DNA ligase 4)
- RAG2 (recombination activating 2)
